GO term: monoacylglycerol lipase activity
Species: Gallus gallus
Database: Gene Ontology annotations
Description: Catalysis of the reaction: a monoacylglycerol + H2O = a fatty acid + glycerol + H+.
Identifier: GO:0047372
Parent terms: is a lipase activity; is a carboxylic ester hydrolase activity
Aspect: molecular function
Evidence codes: IBA biological aspect of ancestor; IEA electronic annotation; ISS sequence or structural similarity

Genes annotated directly (5):
- ABHD1 (abhydrolase domain containing 1): enables, IBA
- ABHD12 (abhydrolase domain containing 12): enables, IEA; ISS
- ABHD2 (abhydrolase domain containing 2): enables, IEA; IBA
- ABHD3 (abhydrolase domain containing 3): enables, IBA
- MGLL (monoglyceride lipase): enables, IEA; IBA

Genes annotated directly: enables, IEA (5):
- A0A8V0WZV8
- ABHD6 (abhydrolase domain containing 6)
- DAGLA (diacylglycerol lipase alpha)
- DAGLB (diacylglycerol lipase beta)
- LIPE (lipase E, hormone sensitive type)
